# PMC2263127-pone.0001816.s001.xls-Src Down Bild-Symbol

Organism: Homo sapiens
Source: Enrichr library Rummagene signatures
Set type: gene sets mined from supplementary tables of open-access papers
Resource: https://rummagene.com/

Labelled down (1795):
AASS, ABAT, ABCA1, ABCA12, ABCA5, ABCC10, ABCC5, ABCD3, ABCE1, ABHD17B, ABHD3, ABI1, ABI2, ABL1, ABRAXAS2, ACACA, ACAD8, ACAD9, ACAP3, ACAT2, ACER3, ACKR3, ACLY, ACO1, ACOT9,
ACOX3, ACSL4, ACTL6A, ACTR3, ADARB1, ADAT2, ADD3, ADGRL2, ADNP, AFF1, AFF4, AFG3L2, AGFG1, AGL, AGO2, AHCTF1, AHNAK, AK2, AK3, AKAP11, AKAP12, AKAP13, ALCAM, ALDH7A1, ALDH9A1,
ALG13, ALG6, ALX3, AMD1, AMFR, AMMECR1, ANAPC1, ANAPC4, ANAPC5, ANGEL2, ANGPTL6, ANK3, ANKFY1, ANKH, ANKHD1, ANKHD1-EIF4EBP3, ANKIB1, ANKLE2, ANKRD10, ANKRD11, ANKRD12, ANKRD17, ANLN, ANO1, ANXA4,
AP1AR, AP1G1, AP4E1, AP5M1, APBB2, APIP, APPBP2, APPL1, ARAP2, AREL1, ARF3, ARFGEF1, ARFGEF2, ARHGAP12, ARHGAP18, ARHGAP8, ARHGEF10, ARHGEF12, ARHGEF28, ARHGEF3, ARHGEF5, ARHGEF7, ARID1A, ARID1B, ARID4B,
ARIH1, ARL5A, ARMC8, ARSJ, ARTN, ASAP1, ASAP2, ASCC3, ASH1L, ASL, ASPM, ASXL1, ASXL2, ATAD1, ATAD2, ATF7IP, ATG14, ATL2, ATM, ATP10D, ATP11A, ATP11B, ATP11C, ATP13A3, ATP2B1,
ATP2B4, ATP2C1, ATP5F1C, ATP5IF1, ATP6V0A1, ATP7B, ATP8B1, ATP8B2, ATP9B, ATR, ATRX, ATXN1L, ATXN7, AUTS2, AVL9, B3GALT6, BAIAP2L1, BARD1, BAZ1A, BAZ2A, BAZ2B, BBX, BCAR3, BCL11A, BCL9L,
BCLAF1, BCLAF3, BDP1, BHLHE41, BICD2, BIRC6, BIRC8, BLTP1, BLTP2, BMAL1, BMP2, BMP2K, BMPR2, BNC1, BNIP2, BPNT2, BPTF, BRAF, BRCA2, BRD7, BRIP1, BTAF1, BTG2, C1RL, C2CD5,
CA12, CABIN1, CALM1, CAND1, CANT1, CAP2, CAPN3, CAPRIN1, CAPRIN2, CAPZA1, CASP1, CASP8AP2, CAST, CAT, CBFA2T2, CBL, CBR4, CBX3, CCAR1, CCDC14, CCDC186, CCDC191, CCDC50, CCDC88A, CCNB1,
CCNE2, CCNL1, CCNT2, CCNY, CCT2, CD109, CD200, CD274, CD44, CD47, CDC16, CDC42, CDC42SE2, CDC50A, CDC7, CDC73, CDCA7, CDCA8, CDH11, CDK17, CDKN2A, CDKN2B, CELF1, CELSR1, CELSR2,
CENATAC, CENPK, CEP170, CEP41, CEP44, CEP55, CEP68, CFLAR, CHD1, CHD1L, CHD2, CHD4, CHD6, CHD7, CHD8, CHD9, CHERP, CHFR, CHORDC1, CHST15, CHST2, CHSY1, CHTOP, CHUK, CIAO1,
CIAPIN1, CLASP2, CLCA2, CLCN5, CLINT1, CLK1, CMIP, CNOT4, CNOT7, CNOT8, CNPY2, CNTN1, CNTNAP3, CNTNAP3B, CNTNAP3C, COCH, COL12A1, COL13A1, COL22A1, COL4A5, COL4A6, COL5A2, COL8A1, COL8A2, COQ3,
COX20, CPA4, CPEB2, CPEB4, CPNE1, CPNE2, CPNE3, CPNE8, CPSF6, CRBN, CREB1, CREB5, CREBBP, CREBZF, CRLF3, CRLS1, CRYZL1, CSAD, CSGALNACT2, CSNK1A1, CSNK1E, CSNK1G2, CSNK1G3, CSPP1, CSRNP2,
CSTF3, CTBP2, CTNNB1, CTNND1, CTSC, CWF19L1, CXCL1, CXCL2, CXCL3, CXCL5, CXCL6, CYLD, CYP27B1, CYP51A1, DAB2, DAPP1, DCAF8, DCBLD1, DCBLD2, DCUN1D4, DDX11, DDX11L8, DDX12P, DDX17, DDX24,
DDX39A, DDX42, DDX46, DDX6, DENND1B, DENND4B, DENND4C, DENR, DHCR7, DHFR, DHFR2, DHRS1, DHX15, DHX36, DICER1, DIDO1, DIMT1, DIP2A, DIS3, DLG1, DMAC2L, DMTF1, DMXL2, DNAAF9, DNAJB14,
DNAJB6, DNAJC10, DNAJC11, DNAJC16, DNAJC2, DNAJC5, DNM1L, DNMT1, DOCK1, DOCK9, DONSON, DOP1A, DPY19L4, DPYD, DPYSL2, DST, DTL, DTWD1, DUS1L, DUSP18, DUSP22, DUSP4, DUT, DVL1, DVL1P1,
DYNC1H1, DYNC1LI2, DZIP1, EBP, ECHDC1, EDEM3, EDNRA, EDRF1, EFHC1, EFNB2, EFTUD2, EHD3, EHF, EHMT1, EID1, EID2, EIF1AX, EIF1AY, EIF2AK3, EIF2B1, EIF3B, EIF3M, EIF4A2, EIF4E, EIF5B,
ELF1, ELK3, ELL2, ELMO2, ELP1, EMP1, EMP2, EMP3, ENAH, ENC1, ENTPD4, ENTR1, EP300, EP400, EPM2AIP1, EPPK1, EPS15, ERAP1, ERBB3, ERBIN, ERCC1, EREG, ERICH1, ERMARD, ERMP1,
ESS2, ESYT1, ETNK1, ETS2, ETV5, ETV6, EWSR1, EXOC1, EXOC3, EXOC5, EXOG, EXOSC6, EXTL2, EZH1, F2RL1, FADS2, FAM120A, FAM13A, FAM13B, FAM168A, FAM199X, FAM76B, FAM8A1, FAM91A1, FANCG,
FANCL, FAR1, FARSB, FASN, FASTKD2, FBN1, FBXL2, FBXL5, FBXO11, FBXO22, FBXO3, FBXO38, FBXO42, FBXO9, FBXW2, FDFT1, FDPS, FERMT1, FEZ2, FGD4, FGD6, FJX1, FKBP1A, FKBP1C, FKTN,
FLRT3, FMR1, FN1, FNDC3B, FOXJ3, FOXO1, FOXO3, FOXP1, FREM2, FRMD4B, FRMD8, FRMD8P1, FUBP1, FXR1, FYRD1, FYTTD1, FZD7, FZD8, GAB1, GABBR1, GABPB2, GAK, GALNT1, GALNT2, GART,
GAS1, GAS2L1, GATA6, GATAD1, GATAD2A, GATAD2B, GBP1, GBP2, GBP3, GCLM, GCN1, GCNT1, GFM1, GFOD1, GGCT, GGCX, GIT2, GJB2, GJB3, GJB6, GLIPR1, GLS, GLUD1, GLUD2, GLYR1,
GNA11, GNAI3, GNAS, GNG12, GNPAT, GOLIM4, GOLM2, GORAB, GOT2, GPALPP1, GPATCH2, GPATCH2L, GPATCH8, GPBP1, GPBP1L1, GPM6B, GPSM1, GRAMD2B, GRHL2, GRIA3, GRK3, GRPEL2, GRTP1, GSDME, GSE1,
GSK3B, GSPT1, GTF2A2, GTF2H1, GTF2H2, GTF2H2C, GTF2H2C_2, GTF2H3, GTF3A, GTF3C4, GTPBP4, GTSE1, GUCY1A1, H2AZ2, HACE1, HAUS6, HDHD2, HDLBP, HEATR1, HECTD1, HEG1, HERC1, HERC2, HERC4, HFE,
HGS, HGSNAT, HIBCH, HINT1, HIPK2, HIPK3, HIRA, HIVEP1, HMCN1, HMGA2, HMGCR, HNRNPA1, HNRNPA1L2, HNRNPA1L3, HNRNPA3, HNRNPDL, HNRNPH1, HNRNPL, HNRNPR, HNRNPU, HOMER1, HOXA7, HOXB2, HOXC6, HP1BP3,
HR, HS3ST2, HS3ST3A1, HSP90AA1, HSP90AA4P, HSPA8, HSPH1, HTATIP2, HYCC1, IARS2, ICAM1, ICE1, IDH3A, IDS, IFIH1, IFNE, IGF1R, IGSF3, IKBKB, IKZF5, IL17D, IL1A, IL1RAP, IL6R, INO80,
INO80C, INPP4A, INTS6L, INTS7, INTS8, IP6K2, IPO5, IPO7, IPO8, IQGAP1, IRAK1BP1, IREB2, IRF2, IRF2BP2, IRGQ, IRS1, IRX5, ISG20L2, ITGA2, ITGA5, ITGB5, ITGB6, ITGB8, ITGBL1, ITPK1,
ITPR2, ITPRID2, ITSN1, JADE3, JARID2, JMJD1C, JPH3, KANK1, KATNBL1, KCNJ15, KCNK6, KCTD15, KCTD3, KDM1B, KDM2A, KDM3A, KDM3B, KDM4A, KDM4B, KDM4C, KDM5B, KHDC1, KHDC1L, KHDRBS1, KHNYN,
KIAA0232, KIAA1191, KIAA1217, KIF13A, KIF15, KIF1B, KIF21A, KIF3A, KIFC2, KIRREL1, KIZ, KLC1, KLF3, KLF4, KLF5, KLHL11, KLHL28, KLHL42, KLHL8, KMT2A, KMT2C, KMT2E, KMT5B, KNL1, KNTC1,
KPNA1, KPNA2, KPNB1, KRAS, KRIT1, KRR1, KRT75, L1CAM, LACTB, LAMA3, LAMB1, LAMC2, LARP4, LARP4B, LARS2, LATS1, LBR, LCOR, LCORL, LDLR, LEPR, LFNG, LIF, LIMD1, LINGO2,
LINS1, LIPG, LMBR1, LMLN, LMNB1, LMO7, LNPEP, LNPK, LONRF1, LOXL1, LPAR6, LPGAT1, LPIN1, LRBA, LRCH3, LRIG1, LRIG2, LRIG3, LRP6, LRPPRC, LRRC37A, LRRC37A2, LRRC37A3, LRRC37B, LRRFIP1,
LSS, LTB4R, LTBP1, LTN1, LTV1, LUC7L, LUC7L2, LUC7L3, LUZP1, LY75, LY75-CD302, LYPLA1, LYRM2, MACF1, MAD2L1, MAF, MAFB, MAGI1, MAGI3, MALT1, MAMDC2, MAML1, MAN1A2, MAN2A1, MAN2C1,
MAOA, MAP3K1, MAP3K12, MAP3K2, MAP3K20, MAP3K4, MAP4K3, MAP4K5, MAPK1IP1L, MAPKAP1, MARK3, MAST4, MATCAP2, MATN2, MATR3, MAU2, MAX, MBD1, MBD4, MBNL1, MBOAT2, MCAM, MCC, MCCC2, MCM4,
MCM5, MCM6, MCOLN3, MDH1, MDM4, MED1, MED13, MED13L, MED14, MED23, MED24, MED26, MED31, MEF2A, MELK, MEMO1, MEST, MET, METAP1, METAP2, METTL3, MFAP5, MFF, MFHAS1, MFN1,
MGA, MGAT4A, MGAT4B, MGST1, MIB1, MICA, MICAL2, MICB, MICU2, MID1, MIER1, MINDY2, MIPEP, MIS18BP1, MKLN1, MKNK1, MKRN1, MKRN4P, MLH1, MLLT10, MLLT11, MLXIP, MMP10, MN1, MOB3B,
MOB4, MOSMO, MOSPD1, MOSPD2, MPDZ, MPHOSPH10, MPHOSPH6, MPHOSPH8, MPRIP, MPZL2, MRE11, MREG, MRPS30, MRPS6, MRTFB, MSI2, MSMO1, MST1R, MT1X, MT2A, MTAP, MTHFR, MTMR1, MTMR11, MTMR12,
MTMR3, MTMR9, MTO1, MTPAP, MTR, MTRR, MTSS1, MTURN, MYCBP2, MYD88, MYH10, MYO10, MYO1B, MYO5A, MYO6, MYORG, MYSM1, MYT1, N4BP1, N4BP2L2, NAA15, NAA16, NAA35, NAB1, NACA,
NADK, NAMPT, NAP1L1, NAPB, NASP, NAV1, NBEAL1, NBN, NCAPD3, NCBP1, NCEH1, NCK1, NCOA3, NCOA7, NCOR1, NDE1, NEDD1, NEDD9, NEK1, NEK7, NELFA, NELFCD, NEMF, NET1, NEXN,
NF1, NFAT5, NFATC2IP, NFIB, NFKB2, NHSL1, NID1, NID2, NIFK, NIN, NIPA2, NIPBL, NIPSNAP3A, NIPSNAP3B, NKTR, NLRP2, NLRP7, NNT, NOC2L, NOL4L, NOL8, NOM1, NPEPPS, NPHP3, NPL,
NR2C2, NR2F2, NR3C1, NRDC, NRG1, NRIP1, NRP1, NRP2, NSD3, NSFL1C, NSUN2, NSUN6, NT5E, NUDT12, NUP153, NUP160, NUP205, NUP35, NUP42, NUP50, NUP54, NUP58, NUP98, NUSAP1, NXF1,
OAT, OBSCN, OBSL1, ODF2, ODF2L, ODR4, OFD1, OGA, OGT, OLFML2A, OMA1, OPA1, OPN3, OSBPL10, OSBPL3, OSGEPL1, OTUD6B, OXCT1, PABPN1, PAFAH1B1, PAIP1, PALM2AKAP2, PAN3, PANK2, PANK3,
PAPOLA, PARG, PARP4, PARVA, PATJ, PAWR, PAXBP1, PAXIP1, PBRM1, PCNT, PCNX4, PCSK6, PCYOX1, PDCD2, PDCD5, PDCD6IP, PDE4DIP, PDK1, PDLIM5, PDPK1, PDPK2P, PDS5A, PDSS1, PDZD2, PELI1,
PER1, PEX1, PEX5, PGAP1, PHACTR2, PHF10, PHF11, PHF14, PHF20L1, PHF3, PHF6, PHKA2, PHKB, PHLDA1, PHLDA2, PHLPP2, PIAS1, PIAS2, PICALM, PIGG, PIGM, PIGW, PIK3C2A, PIK3CA, PIK3R3,
PIK3R4, PIKFYVE, PITPNB, PITRM1, PJA2, PKN2, PKP4, PLA2R1, PLAGL1, PLAT, PLAU, PLAUR, PLD1, PLEKHA1, PLEKHB2, PLEKHF2, PLEKHG3, PLEKHH1, PLOD2, PLXNA3, PM20D2, PMAIP1, PNISR, PNN, PNPT1,
POC1B, POFUT4, POGK, POGLUT1, POLG, POLK, POLR1B, POLR1G, POLR3B, POLR3E, POP1, POP5, PPA2, PPFIA1, PPFIBP2, PPHLN1, PPIG, PPIL3, PPM1A, PPP1CC, PPP1R18, PPP2R1B, PPP2R3A, PPP2R5E, PPP4R1,
PPP4R3A, PPP6R3, PPRC1, PPTC7, PRDM1, PRDM10, PRDM2, PREPL, PRICKLE1, PRICKLE2, PRKAA1, PRKAG1, PRKAG2, PRKAR1A, PRKCA, PRKD3, PRKDC, PRKRA, PROCR, PROM1, PROM2, PRP4K, PRPF38B, PRPF39, PRPF40A,
PRPS2, PRRC2C, PRXL2A, PSD3, PSEN1, PSIP1, PSMA3, PSME4, PSPC1, PTBP2, PTER, PTGER4, PTGS1, PTGS2, PTHLH, PTPN1, PTPN11, PTPN12, PTPN13, PTPN21, PTPN3, PTPRF, PTPRK, PTPRZ1, PUM1,
PUM2, PUM3, PURA, PURB, PUS3, PWP1, PXDN, PYGL, QKI, QRSL1, QTRT2, RAB12, RAB18, RAB27B, RAB28, RAB3GAP1, RAB3GAP2, RABEP1, RABGAP1, RABGEF1, RABGGTB, RABL6, RAC1, RACGAP1, RAI1,
RALGAPA1, RANBP2, RAP1A, RAP2C, RAPGEF2, RAPGEF6, RAPH1, RASA1, RASA2, RASAL2, RASSF6, RBAK, RBBP6, RBBP8, RBL2, RBM14, RBM14-RBM4, RBM19, RBM25, RBM26, RBM27, RBM39, RBM4B, RBM5, RBMS1,
RBMS2, RBMX, RBPJ, RBPMS, RC3H2, RCBTB1, RCC1, RCCD1, RCHY1, RCOR1, RCOR3, RDH10, RDH11, RECQL, REL, RELCH, REV3L, RFFL, RFTN1, RFX5, RFX7, RFXAP, RHBDF1, RHOJ, RHOQ,
RIGI, RIMKLB, RINT1, RIOK3, RIPK2, RLIM, RMND1, RNF141, RNF152, RNF19A, RNF213, RNF44, RNMT, RNPC3, ROCK2, RPA1, RPAP2, RPL17, RPL30, RPL37A, RPL37AP8, RPRD1A, RPRD1B, RPS24, RPS6,
RPS6KB1, RREB1, RRM2, RRP36, RSBN1, RSF1, RSRP1, RUFY2, RUFY3, RUNX1, RUSC1, RXRA, RYBP, S100A2, S100A3, S100A8, S100PBP, S1PR3, SACK1B, SACK1D, SACM1L, SACS, SAMD4A, SAMM50, SAT1,
SCAF11, SCAF4, SCAF8, SCD, SCFD1, SCN4B, SCO2, SDAD1, SDCCAG8, SDR16C5, SDR39U1, SEC16A, SEC22C, SEC23A, SEC23IP, SEC24A, SEC24B, SEC61A2, SECISBP2, SEH1L, SELENOI, SEMA4B, SEMA4F, SEMA6A, SENP6,
SERBP1, SERPINB1, SERPINB2, SESN3, SESTD1, SETBP1, SETD2, SETD4, SETX, SF1, SF3B1, SF3B3, SFPQ, SFSWAP, SFT2D2, SFXN1, SGMS1, SH3TC1, SH3TC2, SHLD2, SHPRH, SHQ1, SHROOM3, SHTN1, SIPA1L1,
SIRAL2, SIRT1, SKI, SKIC3, SKIC8, SKIL, SLAIN2, SLBP, SLC12A2, SLC12A6, SLC15A4, SLC16A1, SLC18A2, SLC18B1, SLC20A1, SLC22A23, SLC25A13, SLC25A24, SLC25A27, SLC25A36, SLC25A37, SLC25A40, SLC26A2, SLC2A1, SLC2A6,
SLC30A5, SLC30A7, SLC30A9, SLC34A2, SLC37A3, SLC39A10, SLC39A8, SLC43A3, SLC44A1, SLC4A11, SLC4A7, SLC5A6, SLC6A14, SLC6A6, SLC71A2, SLC7A6, SLC7A8, SLC9A6, SLCO3A1, SLK, SLMAP, SLTM, SMAD1, SMAD4, SMAD5,
SMARCA1, SMARCA4, SMARCA5, SMARCAD1, SMARCC2, SMC1A, SMC2, SMC3, SMC5, SMC6, SMCHD1, SMG1, SMN1, SMN2, SMOC1, SMTN, SMURF1, SMURF2, SNAP23, SNAPC3, SNRPA1, SNTB2, SNX1, SNX13, SNX4,
SNX5, SNX9, SOAT1, SOCS4, SOCS6, SON, SORL1, SOS1, SOX4, SP1, SPAG1, SPAG9, SPART, SPATS2, SPATS2L, SPEN, SPG7, SPIDR, SPPL3, SPRED1, SPRED2, SPTAN1, SPTB, SPTLC2, SQLE,
SRD5A1, SREBF1, SREK1, SREK1IP1, SRFBP1, SRPK1, SRPX, SRRM1, SRRT, SRSF1, SRSF10, SRSF11, SRSF6, SRSF7, SS18L1, SSBP1, SSH3, STAG2, STAMBP, STAT1, STEAP4, STK10, STK17B, STK25, STK36,
STK38L, STOML1, STON2, STRIP1, STRN3, STX12, STX16, STX17, STX6, STXBP3, STXBP5, SUB1, SUGP2, SUGT1, SULT1E1, SUN1, SUPT16H, SUPT7L, SUSD2, SVIL, SYNC, SYNCRIP, SYNE2, SYNJ1, SYNJ2,
SYNJ2BP, SYTL2, TAB3, TAF11, TAF15, TAF1D, TAF2, TAF7, TANC1, TANK, TARDBP, TAS2R14, TASOR, TASP1, TBC1D25, TBC1D32, TBC1D4, TBX3, TCERG1, TCF3, TCF4, TCF7L2, TDRP, TENT4B, TEP1,
TFAP2A, TFAP2C, TFB1M, TFCP2, TFCP2L1, TGFA, TGFB1I1, THAP2, THBS1, THBS2, THEM4, THOC2, THSD1, TIA1, TINF2, TJAP1, TJP2, TLE4, TLK1, TM4SF1, TMCC1, TMED4, TMEM126B, TMEM131L, TMEM14A,
TMEM165, TMEM245, TMEM43, TMEM45A, TMEM63A, TMEM64, TMEM69, TMEM80, TMEM87B, TMF1, TMTC1, TNC, TNFAIP3, TNFRSF21, TNKS2, TNPO1, TNRC6A, TNS1, TNS3, TOB2, TOGARAM1, TOM1L1, TOMM70, TOP1, TOP2B,
TOPBP1, TP63, TPCN1, TPP2, TPR, TPTEP2-CSNK1E, TRA2A, TRAF3, TRAM2, TRAPPC2, TRAPPC8, TRIB2, TRIM13, TRIM14, TRIM38, TRIM47, TRIM56, TRIP12, TRMT11, TRMT6, TRNT1, TRPM7, TRPS1, TRRAP, TSC22D1,
TSC22D2, TSEN2, TSHZ3, TSPAN7, TSPYL4, TTC14, TTC17, TTC23, TTC3, TTC4, TTC9C, TTF2, TUBA1A, TUBA1B, TUBB, TUBB2A, TUBE1, TUG1, TULP4, TUT7, TXLNG, TXNL1, TYMS, U2AF1, U2AF2,
U2SURP, UBA3, UBAP2, UBE2D3, UBE2E3, UBE2F, UBE2J1, UBE2N, UBE2NL, UBE3A, UBLCP1, UBP1, UBR1, UBR2, UBR3, UBR5, UBXN2A, UCHL5, UEVLD, UGGT1, UGP2, UHRF1, UHRF2, UPF3A, URB1,
URB2, URI1, UROS, USO1, USP10, USP11, USP14, USP15, USP31, USP32, USP33, USP34, USP36, USP4, USP42, USP46, USP53, USP54, USP6, USP7, USP8, USP9X, USPL1, UTP18, UTP25,
UTP4, UTP6, UVSSA, VAPA, VCAN, VCPKMT, VDAC1, VDR, VEGFA, VEZF1, VEZT, VPS13A, VPS13B, VPS13C, VPS13D, VPS33B, VPS36, VRK2, VSNL1, WAC, WASF1, WASHC2A, WASHC2C, WASHC4, WBP11,
WDFY3, WDR19, WDR20, WDR3, WDR33, WDR36, WDR37, WDR55, WDR75, WDR77, WEE1, WIPF2, WNT5A, WSB1, WTAP, WWC1, WWP1, XAF1, XDH, XIAP, XPNPEP1, XPO1, XRCC3, XRCC5, XRN1,
YAP1, YEATS2, YTHDC1, YTHDC2, YTHDF3, YY1, ZBED4, ZBTB1, ZBTB11, ZBTB21, ZBTB26, ZBTB33, ZBTB35, ZBTB38, ZBTB47, ZC3H11A, ZC3H11B, ZC3H12C, ZC3H4, ZCCHC17, ZCCHC2, ZCCHC8, ZDHHC17, ZDHHC21, ZFAND1,
ZFX, ZFYVE21, ZHX1, ZKSCAN1, ZMIZ1, ZMPSTE24, ZMYM1, ZMYM2, ZMYM4, ZMYM5, ZMYND8, ZNF117, ZNF142, ZNF148, ZNF189, ZNF202, ZNF207, ZNF217, ZNF24, ZNF266, ZNF274, ZNF275, ZNF281, ZNF292, ZNF3,
ZNF354A, ZNF365, ZNF398, ZNF451, ZNF462, ZNF486, ZNF490, ZNF506, ZNF507, ZNF512, ZNF512B, ZNF518A, ZNF532, ZNF561, ZNF562, ZNF585A, ZNF585B, ZNF595, ZNF605, ZNF638, ZNF644, ZNF654, ZNF655, ZNF679, ZNF708,
ZNF716, ZNF718, ZNF722, ZNF726, ZNF728, ZNF732, ZNF735, ZNF90, ZNG1A, ZNG1B, ZNG1C, ZNG1E, ZNG1F, ZRANB1, ZRANB2, ZSWIM6, ZUP1, ZWILCH, ZWINT, ZZZ3

Study: PMC2263127
